# PMC10354868-Table1.docx-0-MAP2K1 MAP2K1

Organism: Homo sapiens
Source: Enrichr library Rummagene kinases
Set type: gene sets mined from supplementary tables of open-access papers
Resource: https://rummagene.com/

Genes (38):
MITF, OCA2, MAP2K2, PRKAR1A, PDE11A, NIPBL, NHP2, PDCD1, PIGL, PDGFRA, MSMO1, PHF11, NLGN4Y, PORCN, PIK3CA, MC1R, PSTPIP1, MYH8, MBTPS2, POLH, NIPAL4, MLPH, MYO5A, PNPLA1, NFKBIA,
NOP10, PRKDC, MSX1, OSMR, PAX3, MVK, NLGN4X, NLRP1, PLEC, PKP1, PLOD1, PMS2, NOD2

Study: PMC10354868
